PMC6547541-13059 2019 1713 MOESM2 ESM.xlsx-PageRank DN-Unnamed 83
Homo sapiens, Enrichr library Rummagene signatures

Study: PMC6547541
Set type: gene sets mined from supplementary tables of open-access papers
Resource: https://rummagene.com/

Labelled down (32):
RB1CC1, TET2, NFKB2, TIPARP, RUVBL2, SOX8, SMAD1, TRIB2, PROX1, MED10, TNFSF13, XRCC6, TOP1, ZNF205, TICAM1, ZFHX3, TRIM62, STRAP, U2AF2, THRAP3, TFAM, STAT1, TRADD, SMAD6, NFIA,
SMARCB1, MAML1, SORBS3, MECP2, SMYD3, TFE3, POLR2H
